# enteroblast of posterior adult midgut epithelium

Organism: Drosophila melanogaster
Source: Alliance of Genome Resources curated wild-type expression

Enteroblast of the adult posterior midgut epithelium.

Genes expressed here (13):
- E(spl)mbeta-HLH (Enhancer of split mbeta, helix-loop-helix): (adult stage, in situ reporter) PMID:20147375
- Egfr (Epidermal growth factor receptor): (adult stage, immunohistochemistry) PMID:21440535
- esg (escargot): (adult stage, in situ reporter) PMID:26887495; (adult stage, in situ reporter) PMID:19021776
- H (Hairless): (adult stage, immunohistochemistry) PMID:20147375
- klu (klumpfuss): (adult stage, in situ reporter) PMID:31566767
- msl-2 (male-specific lethal 2): (adult stage, immunohistochemistry) PMID:26887495
- rl (rolled): (adult stage, immunohistochemistry) PMID:21440535
- Sox21a (Sox21a): (day 5 of adulthood, immunohistochemistry) PMID:27187149; (day 5 of adulthood, in situ reporter) PMID:27187149
- Stat92E (Signal-transducer and activator of transcription protein at 92E): (adult stage, immunohistochemistry) PMID:20082318
- Su(H) (Suppressor of Hairless): (adult stage, in situ reporter) PMID:34731235; (adult stage, in situ reporter) PMID:35115400; 3 more
- Sxl (Sex lethal): (adult stage, immunohistochemistry) PMID:26887495
- upd1 (unpaired 1): (adult stage, in situ reporter) PMID:20082318
- zfh2 (Zn finger homeodomain 2): (adult stage, in situ reporter) PMID:31841513

Identifier: FBbt:00110206
Synonyms: adult posterior midgut EB
Parent terms: is a enteroblast; part of adult posterior midgut epithelium
